regulation of actin filament polymerization (GO:0030833)
Drosophila melanogaster, FlyEnrichr library GO Biological Process GeneRIF Predicted zscore

Set type: genes predicted for the term from their co-expression with genes already linked to it

Genes (56):
- AGO2 (Argonaute 2)
- Akap200 (A kinase anchor protein 200)
- Akt (Akt kinase)
- aop (anterior open)
- Arf1 (ADP ribosylation factor 1)
- Cdc42 (Cell division cycle 42)
- CG3251 (uncharacterized protein)
- chic (chickadee)
- cpa (capping protein alpha)
- cpb (capping protein beta)
- Cul4 (Cullin 4)
- CycY (Cyclin Y)
- Dark (Death-associated APAF1-related killer)
- dos (daughter of sevenless)
- Dp1 (Dodeca-satellite-binding protein 1)
- drk (downstream of receptor kinase)
- E2f1 (E2F transcription factor 1)
- Eb1 (Eb1)
- emb (embargoed)
- Ge-1 (Ge-1)
- Hem (HEM-protein)
- Iswi (Imitation SWI)
- Klp61F (Kinesin-like protein at 61F)
- koi (klaroid)
- kuz (kuzbanian)
- loco (locomotion defects)
- Map205 (Microtubule-associated protein 205)
- MAPk-Ak2 (MAP kinase activated protein-kinase-2)
- Moe (Moesin)
- mst (misato)
- ncd (non-claret disjunctional)
- Pabp2 (Pabp2)
- Pak3 (Pak3)
- Pat1 (Protein interacting with APP tail-1)
- pav (pavarotti)
- pds5 (precocious dissociation of sisters 5)
- Pi3K92E (Phosphatidylinositol 3-kinase 92E)
- Pngl (PNGase-like)
- Pp1-87B (Protein phosphatase 1 at 87B)
- Rab11 (Rab11)
- Rab35 (Rab35)
- Rala (Ras-like protein A)
- RhoGAP18B (Rho GTPase activating protein at 18B)
- Rip11 (Rab11 interacting protein)
- RNaseZ (Ribonuclease Z)
- scra (scraps)
- Sec6 (Secretory 6)
- SMC1 (Structural maintenance of chromosomes 1)
- Spc105R (Spc105-related)
- spi (spitz)
- Src42A (Src oncogene at 42A)
- Strica (Ser/Thr-rich caspase)
- tsh (teashirt)
- Vang (Van Gogh)
- vimar (visceral mesodermal armadillo-repeats)
- zfh1 (Zn finger homeodomain 1)
